PD093180
Homo sapiens, Probes & Drugs

Targets (4):
- GABRA1 (gamma-aminobutyric acid type A receptor subunit alpha1): cellular pActivity 7.7
- GABRA3 (gamma-aminobutyric acid type A receptor subunit alpha3): cellular pActivity 7.47
- GABRB2 (gamma-aminobutyric acid type A receptor subunit beta2): cellular pActivity 7.47
- GABRG2 (gamma-aminobutyric acid type A receptor subunit gamma2): cellular pActivity 7.47
